rno-miR-351-5p
Rattus norvegicus, miRDB v6.0

Method: targets predicted by MirTarget, scored from 50 to 100; a score above 80 is most likely real

Predicted targets, score 80 to 90 (81):
Rabl6, Scube1, Memo1, Kiaa0319l, Tmem135, Speg, Flvcr2, Mtf1, Slc1a5, Cacna1b, Phf20, Bap1, Zfp281, Tmem25, Zfp691, Galnt5, Vps37b, Dram2, Il16, Opalin, Tmem120b, Glb1l2, Cntd1, Dynlt3, Grb10,
Vtcn1, Slc6a17, Abcb11, Dvl1, Tle3, Tmprss13, C5h1orf210, Crem, M6pr, Nhsl3, Sbno1, Smurf1, Clec4a1, Gga2, Sema4c, Eif1ad, Galnt14, Retreg2, Ppme1, Ajuba, Nrm, Syvn1, Mknk2, Stat3, Asic1,
Itga7, Hapln1, St6galnac6, Tor2a, Neu1, Kcnk10, Cdc42bpg, Syk, Gtpbp2, Esrrg, P2rx4, Tmem168, Slitrk6, Alg6, Suv39h1, Sema4b, Rhoq, Ptpn1, Blzf1, Faap20, Acads, Anpep, Olfml2a, Rfxank, Chtf8,
Them6, Ier2, Map3k11, Cln6, Gjb4, Ccdc77

Predicted targets, score 90 to 100 (58):
Abhd6 Acer2 Arid3b Bak1 Bmf Casp2 Ccnj Chp2 Cyp24a1 Dram1 Dus1l Enpep Esrra Fut1 G4 Grsf1 Irf4 Kcns3 Lactb Lin28a Mapk13 Mapre2 Mip Ncan Necab3
Nkapd1 Npl Nup210 Osbpl9 Pafah1b1 Pcgf6 Pctp Pi4k2b Plb1 Ppp4r3a Prdm1 Rap1a Rbm20 Sack1h Sec14l2 Sel1l Sema4d Sertad3 Slc25a35 Slc35a4 Slc67a2 Sstr3 Stard13 Tafazzin Tgoln2
Tnfsf4 Triap1 Tspan12 Ubr7 Vps4b Wars1 Zfp518a Zfp523

Transcript models since retired from RefSeq, score 80 or more (1):
NM_001013034
